Organism: Rattus norvegicus
Source: Rat Genome Database disease ontology annotations
Evidence codes: ISO sequence orthology; ISS sequence or structural similarity

Genes annotated directly (3):
- Kcnv2 (potassium voltage-gated channel modifier subfamily V member 2): ISO from ClinVar PMID:25741868
- Best1 (bestrophin 1): ISO from ClinVar PMID:28492532
- Gucy2e (guanylate cyclase 2E): ISO from CTD; ISO from OMIM; ISO from ClinVar PMID:10766140; 1 more

Disease: cone-rod dystrophy 6
A cone-rod dystrophy that has material basis in heterozygous mutation in the GUCY2D gene on chromosome 17p13.1.
Identifier: DOID:0111011
Synonyms: Cone degeneration, autosomal dominant progressive; CORD6; RCD2; retinal cone dystrophy 2
Parent terms: is a cone-rod dystrophy; is a retinitis pigmentosa
